Organism: Homo sapiens
Source: Gene Ontology annotations
Aspect: cellular component
Evidence codes: IDA direct assay

Genes annotated directly (1):
- IGHE (immunoglobulin heavy constant epsilon): part of, IDA PMID:8976175

GO term: IgE B cell receptor complex
An IgE immunoglobulin complex that is present in the plasma membrane of B cells and is composed of two identical immunoglobulin heavy chains of the IgE isotype and two identical immunoglobulin light chains and a signaling subunit, a heterodimer of the Ig-alpha and Ig-beta proteins.
Identifier: GO:0071744
Synonyms: membrane-bound IgE; surface IgE
Parent terms: is a B cell receptor complex; is a IgE immunoglobulin complex
